Organism: Homo sapiens
Source: Harmonizome dataset COMPARTMENTS Text-mining Protein Localization Evidence Scores
Set type: cellular component
Association: protein-cellular component associations from automated text-mining of biomedical literature
Measurement: association by text-mining

Genes (142):
- ATXN7 (ataxin 7)
- SGF29 (SAGA complex associated factor 29)
- TAF8 (TATA-box binding protein associated factor 8)
- KAT2B (lysine acetyltransferase 2B)
- ATXN7L3 (ataxin 7 like 3)
- TADA2A (transcriptional adaptor 2A)
- TRRAP (transformation/transcription domain associated protein)
- TAF10 (TATA-box binding protein associated factor 10)
- USP22 (ubiquitin specific peptidase 22)
- TBP (TATA-box binding protein)
- TADA2B (transcriptional adaptor 2B)
- H2BC18 (H2B clustered histone 18)
- H2BC9 (H2B clustered histone 9)
- H2BC26 (H2B clustered histone 26)
- H2BC5 (H2B clustered histone 5)
- H2BC4 (H2B clustered histone 4)
- H2BC7 (H2B clustered histone 7)
- H2BC1 (H2B clustered histone 1)
- TADA3 (transcriptional adaptor 3)
- ENY2 (ENY2 transcription and export complex 2 subunit)
- SUPT20H (SPT20 homolog, SAGA complex component)
- SF3B3 (splicing factor 3b subunit 3)
- CCDC134 (coiled-coil domain containing 134)
- TREX2 (three prime repair exonuclease 2)
- TAF9B (TATA-box binding protein associated factor 9b)
- BTAF1 (B-TFIID TATA-box binding protein associated factor 1)
- H3-7 (H3.7 histone (putative))
- H3-3A (H3.3 histone A)
- H3-3B (H3.3 histone B)
- YEATS2 (YEATS domain containing 2)
- POLE4 (DNA polymerase epsilon 4, accessory subunit)
- SUPT7L (SPT7 like, STAGA complex subunit gamma)
- MBIP (MAP3K12 binding inhibitory protein 1)
- KAT2A (lysine acetyltransferase 2A)
- GTF2B (general transcription factor IIB)
- ZNF569 (zinc finger protein 569)
- ZNF763 (zinc finger protein 763)
- ZNF501 (zinc finger protein 501)
- ZNF629 (zinc finger protein 629)
- ZNF44 (zinc finger protein 44)
- BCL6B (BCL6B transcription repressor)
- ZNF436 (zinc finger protein 436)
- GLYATL1 (glycine-N-acyltransferase like 1)
- LGALS1 (galectin 1)
- SMARCA1 (SNF2 related chromatin remodeling ATPase 1)
- CRX (cone-rod homeobox)
- NUFIP1 (nuclear FMR1 interacting protein 1)
- POLE3 (DNA polymerase epsilon 3, accessory subunit)
- ZKSCAN7 (zinc finger with KRAB and SCAN domains 7)
- NBPF1 (NBPF member 1)
- TAF12 (TATA-box binding protein associated factor 12)
- TCF3 (transcription factor 3)
- ASH2L (ASH2 like, histone lysine methyltransferase complex subunit)
- SMARCA4 (SWI/SNF related BAF chromatin remodeling complex subunit ATPase 4)
- SNRPA1 (small nuclear ribonucleoprotein polypeptide A')
- NR2E3 (nuclear receptor subfamily 2 group E member 3)
- ZNF135 (zinc finger protein 135)
- PYGO2 (pygopus family PHD finger 2)
- SMARCA2 (SWI/SNF related BAF chromatin remodeling complex subunit ATPase 2)
- SLK (STE20 like kinase)
- TAF3 (TATA-box binding protein associated factor 3)
- PBX1 (PBX homeobox 1)
- POLR2I (RNA polymerase II subunit I)
- NRL (neural retina leucine zipper)
- MED26 (mediator complex subunit 26)
- BCL6 (BCL6 transcription repressor)
- LRWD1 (leucine rich repeats and WD repeat domain containing 1)
- H4C1 (H4 clustered histone 1)
- H4C9 (H4 clustered histone 9)
- H4C11 (H4 clustered histone 11)
- H4C15 (H4 clustered histone 15)
- H4C8 (H4 clustered histone 8)
- H4C5 (H4 clustered histone 5)
- H4C3 (H4 clustered histone 3)
- H4C12 (H4 clustered histone 12)
- H4C2 (H4 clustered histone 2)
- H4C4 (H4 clustered histone 4)
- H4C6 (H4 clustered histone 6)
- H4C14 (H4 clustered histone 14)
- H4C16 (H4 histone 16)
- H4C13 (H4 clustered histone 13)
- TCF12 (transcription factor 12)
- DDB1 (damage specific DNA binding protein 1)
- RBBP5 (RB binding protein 5, histone lysine methyltransferase complex subunit)
- APTX (aprataxin)
- LGALS7B (galectin 7B)
- TAF1L (TATA-box binding protein associated factor 1 like)
- RPS5 (ribosomal protein S5)
- TAF15 (TATA-box binding protein associated factor 15)
- H3-5 (H3.5 histone)
- ADH4 (alcohol dehydrogenase 4 (class II), pi polypeptide)
- MARCKSL1 (MARCKS like 1)
- MAP3K7 (mitogen-activated protein kinase kinase kinase 7)
- SMARCE1 (SWI/SNF related BAF chromatin remodeling complex subunit E1)
- ADH1B (alcohol dehydrogenase 1B (class I), beta polypeptide)
- CAND1 (cullin associated and neddylation dissociated 1)
- TERF1 (telomeric repeat binding factor 1)
- CNOT1 (CCR4-NOT transcription complex subunit 1)
- TAF1 (TATA-box binding protein associated factor 1)
- KMT2B (lysine methyltransferase 2B)
- LSM1 (LSM1 homolog, mRNA degradation associated)
- GGH (gamma-glutamyl hydrolase)
- DDB2 (damage specific DNA binding protein 2)
- ISYNA1 (inositol-3-phosphate synthase 1)
- PNN (pinin, desmosome associated protein)
- CUL4A (cullin 4A)
- CR1 (complement C3b/C4b receptor 1 (Knops blood group))
- WDR5 (WD repeat domain 5)
- KAT5 (lysine acetyltransferase 5)
- CHD1 (chromodomain helicase DNA binding protein 1)
- PRC1 (protein regulator of cytokinesis 1)
- AGPS (alkylglycerone phosphate synthase)
- IL7 (interleukin 7)
- PTMS (parathymosin)
- GLI1 (GLI family zinc finger 1)
- OPRM1 (opioid receptor mu 1)
- CUL2 (cullin 2)
- ELOB (elongin B)
- HNMT (histamine N-methyltransferase)
- TERT (telomerase reverse transcriptase)
- RFX1 (regulatory factor X1)
- CIB1 (calcium and integrin binding 1)
- HMGB1 (high mobility group box 1)
- PAX5 (paired box 5)
- SUMO3 (small ubiquitin like modifier 3)
- TOP1 (DNA topoisomerase I)
- SUMO2 (small ubiquitin like modifier 2)
- SMAD4 (SMAD family member 4)
- EIF6 (eukaryotic translation initiation factor 6)
- CUL1 (cullin 1)
- PPP6C (protein phosphatase 6 catalytic subunit)
- PPP3CC (protein phosphatase 3 catalytic subunit gamma)
- PPP5C (protein phosphatase 5 catalytic subunit)
- PPP2CB (protein phosphatase 2 catalytic subunit beta)
- CIITA (class II major histocompatibility complex transactivator)
- CASP7 (caspase 7)
- PPP3CB (protein phosphatase 3 catalytic subunit beta)
- HDAC3 (histone deacetylase 3)
- PPEF1 (protein phosphatase with EF-hand domain 1)
- PPP3CA (protein phosphatase 3 catalytic subunit alpha)
- PPP1CB (protein phosphatase 1 catalytic subunit beta)
- ME3 (malic enzyme 3)

Gene list: saga-type complex
A histone acetyltransferase complex that acetylates nucleosomal H3 and H2B and is required for the expression of a subset of Pol II-transcribed genes. The budding yeast complex includes the acetyltransferase Gcn5p, several proteins of the Spt and Ada families, and several TBP-associate proteins (TAFs); analogous complexes in other species have analogous compositions, and usually contain homologs of the yeast proteins. (Gene Ontology, GO_0070461)
